Osteogenesis imperfecta, dominant perinatal lethal
Homo sapiens, DisGeNET, all sources

UMLS: C0268358
Class: Disease or Syndrome; Congenital Abnormality

Score 0.3 or more (5):
- COL1A1 (collagen type I alpha 1 chain)
- COL1A2 (collagen type I alpha 2 chain)
- CRTAP (cartilage associated protein)
- P3H1 (prolyl 3-hydroxylase 1)
- PPIB (peptidylprolyl isomerase B)

Score 0.1 to 0.3 (1):
SMPD3

Score below 0.1, mostly text-mined (2):
- COL2A1 (collagen type II alpha 1 chain)
- IL31RA (interleukin 31 receptor A)
